Kinase: EPHB2 (EPH receptor B2)
Organism: Homo sapiens
Source: KEA3, prePPI library
Content: binding partners predicted by PrePPI

Interacting proteins (957):
AAAS, ABI1, ABI2, ABI3, ABL1, ABL2, ACD, ACP1, ACTN1, ACTN4, ACVR1, ACVR1B, ACVR2A, ACVR2B, ACVRL1, ADIPOQ, ADORA1, ADRA1B, ADRA2B, ADRB2, AFDN, AGT, AK7, AKT1, AKT2,
ALDH1A3, ALK, AMHR2, AMPH, ANAPC2, ANKS3, ANKS4B, ANKS6, APC, APLP1, APOA1, APP, AQP1, AR, ARAF, ARAP1, ARAP3, ARC, ARFIP2, ARHGAP6, ARHGDIA, ARHGEF1, ARHGEF6, ARRB2, ARX,
ASCL1, ASCL2, ASZ1, ATF5, ATM, ATOH1, ATP1A2, ATP7A, ATXN1, AXL, BAIAP2, BAIAP2L1, BAIAP2L2, BARHL1, BARHL2, BCAN, BCAR1, BCHE, BCL11B, BCL9L, BDNF, BHLHE22, BHLHE23, BHLHE40, BICC1,
BLK, BMP4, BMP7, BMPR1A, BMPR1B, BMPR2, BMX, BOC, BRAF, BRCA1, BTK, BUB1, C19orf47, CABP4, CACNA1A, CACNA1S, CACNB1, CALB1, CALR, CAMK1, CAMKK1, CASP1, CASP6, CAV1, CAV3,
CBL, CBLC, CCL2, CCNA2, CCNB1, CCND1, CCND2, CCNE1, CCNF, CD276, CD2AP, CD3E, CD4, CD6, CD7, CD74, CD80, CD8A, CD8B, CDC20, CDC42BPG, CDH1, CDH2, CDH4, CDK1,
CDK11A, CDK16, CDK18, CDK2, CDK4, CDK5, CDK5R1, CDK6, CDK8, CDK9, CDKL1, CDKN2B, CDX2, CELSR3, CFTR, CHD7, CHEK1, CHRFAM7A, CHRNA10, CHRNA3, CHRNB2, CHRNB4, CHST10, CIT, CITED1,
CLCF1, CLK1, CLK3, CLK4, CLN3, CNKSR1, CNKSR2, CNKSR3, CNTF, CNTN2, CNTN4, CNTN6, COL5A1, COL5A2, COL8A2, COMT, CPEB1, CREBBP, CRK, CRKL, CRX, CRYAA, CRYGA, CRYGB, CSF1R,
CSK, CSNK1A1, CSNK1D, CSNK1E, CSNK1G1, CSNK1G3, CSNK2A1, CSNK2A3, CST3, CTLA4, CTNNA2, CTNNB1, CTNND2, CTSV, DAPP1, DBH, DBN1, DBNL, DCC, DCLK1, DCLK2, DCX, DDHD2, DDR1, DDR2,
DGKD, DHH, DIPK1B, DISC1, DLG4, DLL3, DLX1, DLX2, DLX5, DMBX1, DMD, DMPK, DNAI2, DOC2A, DOC2B, DOCK2, DOCK3, DRD1, DRD2, DRD3, DRD5, DRP2, DSCAM, DSCAML1, DTX1,
DYRK1A, DYRK2, EFNA1, EFNA2, EFNA4, EFNA5, EFNB1, EFNB2, EFNB3, EFS, EGFLAM, EGFR, EGR1, EGR2, EIF2AK3, EIF4EBP1, EMX1, EP300, EPB41L5, EPB42, EPHA1, EPHA10, EPHA2, EPHA3, EPHA4,
EPHA5, EPHA6, EPHA7, EPHA8, EPHB1, EPHB2, EPHB3, EPHB4, EPHB6, EPO, EPOR, EPS8, EPS8L1, ERBB2, ERBB3, ERBB4, ERF, ERG, ERN2, ESPN, ESR1, ESR2, ETS1, ETV7, EVX1,
EXT1, EZR, F2, F2R, F3, FASLG, FBLIM1, FCER1A, FER, FES, FGF2, FGF7, FGFR1, FGFR2, FGFR3, FGFR4, FGFRL1, FGR, FKBP4, FLI1, FLNA, FLT1, FLT4, FN1, FNDC1,
FNDC3B, FOS, FOSL1, FOXG1, FRK, FRMD7, FRMPD4, FRS2, FYN, GABRA5, GAK, GALR2, GALR3, GAREM1, GAREM2, GAS1, GBX2, GDF11, GFRA3, GH1, GHR, GHRHR, GIP, GIPC1, GLI2,
GLI3, GLRA1, GNA12, GNA13, GNAI2, GNAI3, GNAQ, GNAT1, GNAT2, GRAP, GRAP2, GRB10, GRB2, GRB7, GRIN1, GRIN2A, GRIN2B, GRK1, GRK2, GRK3, GRK5, GRM4, GRPR, GSC, GSK3A,
GSK3B, GSX1, GSX2, GUCY2D, GUCY2F, HCK, HCLS1, HDAC1, HDAC2, HES1, HES3, HIPK3, HIPK4, HMGB1, HMMR, HOXA1, HOXA11, HOXA2, HOXA3, HOXB1, HOXB2, HOXB3, HOXB8, HOXC10, HOXD10,
HOXD11, HOXD3, HOXD9, HRAS, HRH1, HRH3, HSH2D, HSPA4, HSPA5, HTR3A, HTT, IFNL1, IGF1R, IHH, IKZF4, IL11, IL12RB1, IL12RB2, IL1RAPL1, IL2, IL20, IL22, IL22RA2, IL31RA, IL6,
IL6R, IL6ST, IL7R, ILK, INPP5D, INPP5J, INPPL1, INSR, INSRR, IRAK1, IRAK3, IRAK4, IRS1, IRS2, IRX5, ISL2, ITGA2, ITGA3, ITGA4, ITGA5, ITGA8, ITGB1, ITGB2, ITGB3, ITGB4,
ITK, ITM2C, ITSN1, JAK1, JAK2, JAK3, JUN, KALRN, KATNB1, KAZN, KCNQ1, KCNQ4, KDM4A, KDM6B, KDR, KIT, KLK8, KRAS, KSR1, KSR2, L1CAM, L3MBTL1, L3MBTL3, LAMB1, LAMB3,
LATS1, LBX1, LCK, LCP2, LEF1, LGALS1, LHX1, LHX4, LHX5, LHX6, LHX8, LIF, LIFR, LIG4, LIMA1, LIMK1, LINGO1, LMTK2, LMTK3, LMX1B, LRP6, LRRC4C, LRRK1, LRRK2, LRSAM1,
LTK, LYN, LZTS1, MAG, MAP1B, MAP2K1, MAP2K7, MAP3K1, MAP3K10, MAP3K11, MAP3K12, MAP3K20, MAP3K4, MAP3K5, MAP3K6, MAP3K7, MAP3K9, MAP4K1, MAP4K2, MAP4K4, MAPK1, MAPK12, MAPK14, MAPK15, MAPK3,
MAPK4, MAPK6, MAPK7, MAPK8, MAPK8IP2, MAPK8IP3, MAPK9, MAPKAPK2, MAPKAPK3, MAPT, MARK1, MARK4, MAST1, MAST3, MATK, MAX, MBP, MDGA1, MDGA2, MELK, MERTK, MET, MID1, MIF, MINK1,
MLKL, MMP2, MMP9, MNX1, MOS, MSN, MST1R, MTOR, MTSS2, MUSK, MYC, MYCBP2, MYH14, MYH9, MYLK2, MYO1E, MYO6, MYO7A, NCDN, NCF1, NCK1, NCK2, NCOR2, NDEL1, NEBL,
NECTIN1, NECTIN3, NEK1, NEK3, NETO1, NEUROD2, NEUROG2, NF1, NF2, NFASC, NFKBIA, NFKBID, NGF, NGFR, NKX2-1, NKX2-5, NKX3-1, NKX6-1, NLGN3, NLK, NOTCH1, NOTCH2, NOTCH3, NOTCH4, NPFF,
NPHP1, NPM1, NPR1, NPTN, NR1H2, NR4A2, NRAS, NRCAM, NRG1, NRL, NRP1, NRP2, NRTN, NTF3, NTF4, NTM, NTN1, NTN3, NTRK1, NTRK2, NTRK3, NUAK1, NUMB, NUMBL, NUP153,
OLIG2, OMG, OPRD1, OTP, OTX2, OXT, P2RX3, P2RY2, PACSIN1, PACSIN3, PAFAH1B1, PAK1, PAK2, PAK3, PAK4, PAK5, PAK6, PARD3, PAX7, PBK, PCDH9, PCM1, PDE1B, PDE5A, PDGFD,
PDGFRA, PDGFRB, PDLIM4, PDLIM5, PDLIM7, PDPK1, PDPK2P, PGF, PHC2, PHKG2, PICK1, PIK3R1, PIK3R3, PINK1, PKDCC, PKMYT1, PKN1, PKN3, PLAT, PLCB1, PLCG1, PLK1, PLK2, PLS3, PLXNA3,
PLXNB1, PLXNB2, PMCH, POMK, POU2F1, POU3F1, POU3F2, POU3F3, POU3F4, POU4F1, POU4F2, POU4F3, POU6F1, POU6F2, PPARG, PPFIA1, PPFIA3, PPP1R12B, PPP2CA, PPP2R1A, PRKAA1, PRKACA, PRKACG, PRKAR1B, PRKAR2B,
PRKCA, PRKCB, PRKCD, PRKCE, PRKCG, PRKCI, PRKCQ, PRKCZ, PRKN, PRLR, PROX1, PRP4K, PRRX2, PSEN1, PSEN2, PSKH1, PTEN, PTF1A, PTGS2, PTK2, PTK2B, PTK6, PTK7, PTPN1, PTPN11,
PTPN2, PTPRD, PTPRF, PTPRG, PTPRJ, PTPRM, PTPRQ, PTPRT, PTPRZ1, PWWP3B, PXK, PYGO2, RAB5A, RAF1, RARA, RASA1, RASGRF1, RAX, RBL1, RBP4, RELA, RELN, RET, RHOA, RIC8A,
RIN1, RIPK2, RIPK3, RNF10, RNF6, ROBO3, ROCK1, ROCK2, ROR1, ROR2, ROS1, RPGRIP1, RPGRIP1L, RPL24, RPL26, RPS6KA1, RPS6KA3, RPS6KA4, RPS6KA6, RPS6KB1, RPS6KL1, RRAS, RTN4, RTN4R, RUFY3,
RYK, SALL1, SAMD1, SAMD10, SAMD11, SAMD13, SAMD14, SAMD7, SAMD9, SAMD9L, SAMSN1, SBDS, SBK1, SCMH1, SCML4, SCN2B, SDC2, SDCBP, SEMA3A, SEMA3F, SEMA4F, SEMA5A, SFMBT2, SFN, SH2B1,
SH2B2, SH2D1B, SH2D2A, SH2D3C, SH2D5, SH2D6, SH2D7, SH3BP4, SH3GL1, SH3KBP1, SH3PXD2B, SH3RF1, SH3RF2, SHANK1, SHANK2, SHB, SHC1, SHC3, SHD, SHE, SHF, SHH, SHROOM2, SHROOM3, SIK2,
SIK3, SIX1, SIX3, SKI, SLA, SLC24A2, SLIT1, SLIT2, SMAD1, SMAD2, SMAD3, SMAD7, SMO, SMURF1, SNCA, SNCAIP, SNX6, SOCS1, SOCS2, SOCS3, SOCS5, SOCS7, SORBS1, SORBS3, SOX1,
SOX11, SOX15, SOX2, SOX5, SOX8, SOX9, SP1, SP3, SPP1, SPSB2, SPTA1, SPTAN1, SPTB, SPTBN1, SPTBN4, SPTBN5, SRC, SRF, SRMS, SRPK2, SRPX2, SS18, STAM2, STAR, STAT1,
STAT3, STAT5A, STK11, STK24, STK25, STK26, STK3, STK32B, STK32C, STK36, STK38, STK38L, STK4, STMN2, STMN3, STX1A, STX1B, STYK1, SUMO2, SYK, SYNGR1, SYNJ1, SYP, TACR1, TAOK2,
TBR1, TEC, TEK, TEKT2, TERF1, TERF2, TEX14, TGFB1, TGFBR1, TGFBR2, TH, THRA, THY1, TIAM1, TIE1, TLK2, TLX1, TLX2, TLX3, TNIK, TNK1, TNK2, TNKS2, TNR, TP53,
TP63, TP73, TRAF6, TRIB2, TRIB3, TRIM28, TRIOBP, TSPAN12, TTK, TTL, TUBB3, TXK, TYK2, UHMK1, ULK1, ULK2, ULK3, UNC119, USH1G, USP33, VARS1, VASP, VAV2, VAV3, VAX1,
VCAM1, VDAC1, VDR, VEGFA, VEGFB, VEGFC, VGF, VHL, VSX1, VSX2, WNK2, WNK4, WNT16, WNT2B, WNT7A, WNT9A, XRCC5, XRCC6, XYLT1, YES1, YWHAB, YWHAE, YWHAG, YWHAH, YWHAQ,
YWHAZ, YY1, ZAP70, ZEB1, ZEB2, ZFHX4, ZNF488
